mannose transmembrane transporter activity
Candida tropicalis MYA-3404, Gene Ontology annotations

Enables the transfer of mannose from one side of a membrane to the other. Mannose is the aldohexose manno-hexose, the C-2 epimer of glucose. The D-(+)-form is widely distributed in mannans and hemicelluloses and is of major importance in the core oligosaccharide of N-linked oligosaccharides of glycoproteins.

Identifier: GO:0015578
Synonyms: mannose permease activity
Parent terms: is a hexose transmembrane transporter activity
Aspect: molecular function
Evidence codes: IEA electronic annotation

Genes annotated directly (1):
- HGT12 (Hgt12p): enables, IEA
